Gene list: Leydig Cell Tumor
Species: Homo sapiens
Database: Harmonizome dataset DisGeNET Gene-Disease Associations
Link: https://www.disgenet.org/browser/0/1/0/C0023601
Set type: disease
Association: gene-disease associations curated from genetic association studies
Measurement: genetic association by data aggregation from genome-wide association and other genetic association studies

Genes (40):
WDR77, FH, SMUG1, IFI44, PTGES, IGF1, EGFR, PDGFRB, COASY, CALB2, PPARA, AR, LGALS3, GATA4, GTF2H2, GPER1, PROK1, INHA, SCARB1, INSL3, LEP, DDX4, LHCGR, TP53, SHBG,
LCT, DST, CYP2B6, MT-CO2, CYP19A1, POMC, KITLG, LHB, PMPCA, PTGS2, NR5A1, STAR, BRD2, AZIN2, PRL
